# basointermediate isthmic reticular formation

Organism: Mus musculus
Source: Enrichr library Allen Brain Atlas
Set type: genes expressed above or below the brain average in a brain structure
Resource: http://www.brain-map.org/

Up-regulated or higher (301):
Mob3a, Eml2, Ndufab1, ZNF558, Chrna5, Tmtc3, Wasf3, Insc, Chaf1a, Frmd4b, C12ORF45, Tektl1, Yipf2, Bbs4, Tmem154, Slc7a13, Brca2, Tshr, Hcrtr1, Eef1e1, Ttc21a, Chrnb3, Sgpp2, Rraga, Gml,
Zcrb1, Gprin2, Larp4, Cep43, Ms4a8a, ZNF384, Slc6a3, Cast, Dcp1b, Prss36, Usp5, C15ORF48, Rin3, Lrrc61, Gpr20, Fyttd1, Ccdc51, Anxa10, Gucy2c, Adss1, Fkbp11, Kank4, Psmb9, Ifng, Kbtbd3,
Cd3g, Plcxd3, Klhl18, Aldh1a1, Nus1, Stat2, Slc23a3, Hpf1, Tfap2d, Pafah1b3, Glyctk, Krt4, Vma12, Anxa4, Podnl1, Gpr37, Timm10, Rida, Crybg2, S100a9, Aldh1l1, Kcnd3, Mtor, Ntsr1, Pms1,
Slc10a4, Cd300lg, Camp, Esrrg, Ankrd34b, Galnt4, Syce2, Impg1, Ccdc89, Teddm1a, Slc46a2, Slc18a2, Pcdhb16, Cnst, Gtf3c6, Ccdc63, Gsdmd, Slc10a2, Spem1, Gltpd2, Slc40a1, C14ORF2, Sord, En1, Fth1,
Csrp3, Crygn, Odf4, C3ORF33, Il1rl1, Cdc37l1, Rbpj, Cxcl13, Rpl12, Neb, Grk4, Traf3, Tmem190, Ptpru, Chic2, Mos, Slc37a2, Prpsap1, Exd1, Nr1i3, Ptcd2, Zfp14, Tmem208, Ttc9c, Cyb561d2,
Invs, Idh1, Timcc, Gch1, Pcdh9, Il27ra, Bbs5, Dnpep, Il13ra1, Foxa2, Tekt4, Cetn1, Cct8, Ddx11, Lix1, Pla2g4c, Cdc6, Asb14, Kcns3, Pdilt, Panx1, Ddc, Klf1, Glb1, Npas1,
C2ORF44, Myof, Spn, Ttf2, Dnajc1, Insig1, Ccdc18, C1ql2, Disp1, Dennd2c, Hexim2, Gatm, Ntn1, Gnpda2, Kcnn1, G6pc3, Tph2, Nbeal2, Pmel, Iars2, Drd2, Nodal, Thada, Ercc6l, Isca2,
Kif3a, ZNF275, Myom2, Zcwpw2, UTP14C, Styxl2, Crebl2, Micos10, Pex13, Slc6a4, Lipa, Sele, Esrrb, Slc4a9, Rpusd4, Sec24a, Prss42, Tonsl, Sat2, Slc25a15, Tmem192, Ddx3x, Cxcl2, Abra, MMP23B,
Ube2v2, Usp18, Nlrp6, Igsf10, Glrx5, Ermp1, Fbxw10, Shd, Colec11, Lmln, Traf7, Amtn, Clrn3, Tacr3, Upf2, Cdcp1, C9ORF135, Fam169a, Pals1, Lrrc3b, Trim7, Ccdc158, Nanos3, Noc3l, Scin,
Spsb2, Ppil3, Kcnj14, Nhlrc1, Ttc23l, ZNF395, Sncg, Cys1, Rhof, Clptm1l, Pigl, Pttg1, Mif, Npff, Dnlz, Armcx6, Gsdme, Snrnp48, Usp8, Pgghg, Prkra, Paqr5, Casp9, Uspl1, Pax5,
Ripk3, Clec5a, Tbxas1, Myl2, Asb1, Exosc4, Foxa1, Dbx1, Gfus, Depdc7, Tmem65, Ptger2, Frmd8, ZNF665, Vhl, Gtpbp8, Shkbp1, Crybb2, Itgad, Lsm5, Klhl1, Vipr2, Cops5, Wdr25, Mboat1,
Tmprss12, Bcl2, CYP2F1, Llgl1, Eaf1, Agtr2, Pcdhb5, Rigi, Dnajc9, Ndufa1, Fsip2, Mkrn2, Mrpl19, C9orf72, Cyp2s1, Mrpl22, Plekhg3, Ndufaf2, Cdh23, Apol8, Crbn, Slc35f4, Mobp, Fam184a, Pnoc,
Lrrc69

Down-regulated or lower (300):
Acp3, Adam11, Adam2, Adamts20, Adamts8, Adat2, ADH1C, Alg9, Alkbh1, Alpi, Amotl2, Ankdd1b, Ankrd2, Ankrd22, Antxr2, Arid5a, Armc10, Arsk, Atg4a, Atp10b, Axin2, B3gnt2, B3gnt3, B4galt4, Bcl2l10,
Bcl2l11, C11ORF85, C12ORF73, C1ORF189, C2ORF82, C4ORF47, C5ar1, C6ORF15, C6ORF211, C8ORF74, Ca13, Calhm4, Capg, Catsperg2, Ccdc121, Ccdc7a, Ccng1, Cd177, Cd28, Cd300lb, Cd38, Cd84, Cdh17, Cdkn2aip, Cdx2,
Cenpi, Cldn10, Cldn19, Clec4a2, Cnga2, Cnot8, Col4a3, Col8a2, Cox7a1, Cplx4, Crispld1, Crym, Csf3, Cst5, Ctdsp1, Ctsh, Cwf19l1, Dctpp1, Ddx3y, Dera, Dhtkd1, Dpep1, Dpyd, Drc5, Ednrb,
Efhc1, Egfl7, Egfr, Eif4ebp1, Eif4ebp2, Hlf, Ephx3, Eras, Ermap, Esm1, Espnl, Etv4, F10, Fam110d, Fbn2, Fbxo6, Fkbp10, Fli1, Fmn1, Fmo5, Fndc3b, Foxi3, Foxo1, Foxr1, Frmd6,
Gabrg3, Gbp5, Gemin4, Gkn2, Gldc, Glipr2, Gna14, Gpr146, Gpr15, Grap, Grin3b, Gstm5, Heatr6, Hes5, Higd1c, Hk3, Hnf4a, Hoxa3, Hoxb3, Hoxc12, Hoxd13, Hs1bp3, Hyal3, Il18, Il18rap,
Il2rb, Insrr, Iqcf5, Irf1, Irf5, Islr, Islr2, Itgb3bp, Jrk, Kcnmb1, KIAA1804, Kif11, KIF4A, Klf8, Klhl8, Klk10, Klk12, Kmo, Krt24, Krt39, L3mbtl3, Lcn8, Lmo2, LOC100652824, Loxl2,
Lpar5, Lrrc30, Lrrc42, Ly6g5c, Lyg2, Lzic, Mafb, Magt1, Maml3, Gck, Mcm4, Mcm6, Mefv, Mgat4a, Mmp2, Mmp25, Mmp28, Morn5, Mpped2, Mrc2, Mrgprx2, Mstn, Mthfs, Mtr, Muc13,
Muc15, Mybpc2, Myh3, Myl12b, Myoz1, Mzf1, Nalcn, Necap2, Neurl3, Nkd1, Nlrp2, Nlrp3, Nmu, Nmur2, Nr3c1, Oip5, Or1d2, Or2t1, Or51a7, OR8H1, P2rx2, P2ry1, P2ry6, Parp9, Pcdhga6,
Pcdhgb2, Pdzrn3, Pfkfb4, Pglyrp3, Phex, Piwil4, Pkd2l2, Pla2g2d, Plek, Plekhf1, Pnp, Polq, Ppp1r14d, Prr23a1, Psmd8, Pth, Pxk, Qrfp, Rab3d, Rcc1, Rdh5, Reln, Rem2, Rest, Rfc3,
Rnf169, Rnf2, Rspo2, S100a13, SAA2-SAA4, Sack1a, Cd36, Sdc4, Sdcbp2, Sec24d, Serpina10, Spic, Serpinb9, Sh2d1a, Sh3tc1, Shbg, Ska1, Skap1, Slc14a2, Slc16a7, Slc22a6, Slc30a1, Slc39a8, Slc46a1, Slc46a3,
Slc4a1, Slc66a1, Slc68a1, Slc7a11, Slurp1, Snrnp200, Socs6, Sp7, Spag8, Spata1, Spmip8, Sptlc3, Srpk3, Sstr5, Stoml3, Ston1, Strc, Sult1b1, Sumo3, Sycp1, Syt10, Tceanc, Tctn2, Tex28, Tgfb1i1,
Tm4sf4, Tmed6, Tmem100, Tmem236, Tnrc18, Trp73, Trpm8, Trps1, Ttc16, Ttll3, Ttr, Txndc2, Ucma, UGT2B10, UGT2B7, Vamp7, Vash1, Vegfc, Wnt3, Zbtb22, Zfp354a, Zic1, Zic4, Zkscan17, ZNF565
